Organism: Homo sapiens
Source: Enrichr library DisGeNET
Set type: genes associated with a disease
Resource: https://www.disgenet.org

Genes (19):
- TBX21 (T-box transcription factor 21)
- FOSL1 (FOS like 1, AP-1 transcription factor subunit)
- CYSLTR1 (cysteinyl leukotriene receptor 1)
- TBXA2R (thromboxane A2 receptor)
- PTGIR (prostaglandin I2 receptor)
- PTGER2 (prostaglandin E receptor 2)
- NLRP3 (NLR family pyrin domain containing 3)
- ERAS (ES cell expressed Ras)
- POSTN (periostin)
- ALOX5 (arachidonate 5-lipoxygenase)
- PTGS2 (prostaglandin-endoperoxide synthase 2)
- CCR3 (C-C motif chemokine receptor 3)
- CYSLTR2 (cysteinyl leukotriene receptor 2)
- MS4A2 (membrane spanning 4-domains A2)
- HLA-DPB1 (major histocompatibility complex, class II, DP beta 1)
- HLA-DRB1 (major histocompatibility complex, class II, DR beta 1)
- CNPY3 (canopy FGF signaling regulator 3)
- LTC4S (leukotriene C4 synthase)
- PTGDR2 (prostaglandin D2 receptor 2)

Gene set: Asthma, Aspirin-Induced
